Organism: Homo sapiens
Source: Harmonizome dataset TargetScan Predicted Nonconserved microRNA Targets
Set type: microRNA
Association: target gene-microRNA associations predicted using nonconserved miRNA seed sequences
Measurement: association by computational motif search

Genes (290):
IMPACT, CCDC146, SUSD1, RTN4IP1, TAF1B, SHB, TRIM39-RPP21, WWC1, MRO, SNRPC, LIPI, INTS6, PCDHB13, RPP21, IFT52, LAMP2, ARPC3, ORC6, CCL2, IFI44L, INMT, FBXL9P, RAD54B, SAMSN1, CCDC170,
TMEM232, CWC15, DRD1, FPGT, MED31, ZNF547, SLC25A53, FAIM, PIKFYVE, ZNF365, IKBKB, PI15, WEE1, JPH2, KCNMB2, ZNF250, DCP2, FUT3, EBPL, SLCO1B1, LINC02872, ASRGL1, PASK, LHX9, EVA1C,
BCL2L11, DGKH, PARP11, CYP4B1, DDX55, MC2R, TM4SF1, RGS7, SANBR, C5orf22, SLC35G1, FSIP1, ZCCHC8, KLK13, ZNF407, ZIK1, GSAP, PHAX, MICB, AADACL3, BBIP1, VSIG1, PFDN1, RNF8, CRYM,
MMD2, SACK1A, OAS2, MEA1, ANKRD13C-DT, CSTA, CROT, WDFY1, OAT, ZNF582, GYPE, YTHDC1, POLR2K, KMT5B, ENGASE, KANK3, ODF2L, DDX18, AXL, CXCR2, CHSY1, PABPC1L2A, UNC119B, SHANK2, TMEM260,
LMNTD1, CLN5, PABPC1L2B, CYP4X1, TDP1, PRSS21, SAMTOR, FBLN2, CEP112, PCARE, PTPRF, MCAT, LIX1, ANXA13, CYB561D1, PDS5A, MAP2, FEZF1, TARS3, PDK3, HPS4, ATAD3C, ZNF586, SYT15, CAVIN2,
ABCB7, CXCR4, SYAP1, DNAL1, GPRC6A, TENT5D, VCF2, DGKB, GABRA3, NR3C1, ARHGAP20, MMRN1, SOX5, BHLHE22, CD244, GMNC, MARCHF2, MERTK, XAF1, TPD52L3, KNDC1, LILRA6, TBC1D10A, SFRP2, TFEC,
MPEG1, NETO2, HECTD4, NOTCH2, SH2D4A, ZNF264, PDCD2, MT1G, ZNF260, S100A7A, ZNF578, MT1H, MPLKIP, COMMD8, HHLA2, YWHAH-AS1, HIGD1A, ZNF280D, TSEN2, HSD17B11, GCSAML, ZC3H8, FGF17, SLC16A10, IL3,
SLC46A3, SLAMF8, ARHGAP18, NUFIP1, CRTAC1, EPHB1, TBC1D9, TIPE2, ZSCAN12, CNBP, BRF2, NEDD9, ABCC5, KRT77, ANKMY2, C1GALT1, NALCN, TEX35, FBXO9, LOX, KBTBD3, ZNF185, CARMIL1, ZNF43, FXYD3,
TET3, INSM1, DBT, CTCFL, SLC25A19, DAZ4, CDKL3, TRMT5, C3orf80, SLC44A1, TMEM35B, CXCL6, OTUB2, TBC1D8B, EMILIN3, CCDC59, DAZ3, DAZ2, DAZ1, ACKR4, ZNF519, SHLD2, MT1F, SERPINB8, PAQR5,
AADACL4, MTRNR2L3, RNF135, ZIC1, SLC9A8, HIGD1B, ZNF862, KCNJ15, KLHDC7A, ZNF236, TTR, GIMAP6, PTGIR, ADCY1, TRPC5, ZNF226, ALG1, TMEM132D, ZNF215, SLC6A20, FOXP1, C4orf33, EBAG9, SYNJ1, BMP3,
ZDHHC15, ZNF597, CLEC5A, RHPN2, SHPK, PSIP1, AJUBA, RUMY4, AGPAT1, FABP2, REG4, RUMY2, RUMY1, EIF2S3, CCDC191, GALNT15, SPIDR, MS4A1, AXDND1, AMACR, SERPINB9, CYP11B1, PGM2, EPPIN, HORMAD2,
TVP23B, LUZP4, TYW3, SSUH2, C1QTNF8, NBPF4, VMP1, HCAR1, PPP1R9A, KLHL42, TMEM68, SH3BGRL, SLAIN2, DCAF8L1, RAB11FIP1

Gene list: hsa-miR-206
Link: http://www.targetscan.org/cgi-bin/targetscan/vert_70/targetscan.cgi?mirg=hsa-miR-206
